Organism: Homo sapiens
Source: ChEA3, ENCODE ChIP-seq library
Content: genes bound by the factor in one ENCODE ChIP-seq experiment

Putative targets (1843):
TIFA BRAT1 ZNF551 ZNF527 CCDC138 NUDT16L1 HIC1 WTAP SEPTIN7P2 PCM1 PTEN TMEM120A TUBA1C ACBD7 TMTC3 SLC39A9 PDIA4 ZNF850 AARS2 CSRP1 PARP2 RPL36 VCPKMT TCF25 PYCR3
PKN2 HSPE1-MOB4 SGO2 LRRC40 EIF3E INTS1 KLHL7 XRCC3 C2CD3 TENT5B FAN1 MYLK-AS1 PTTG1 YOD1 LIG1 DOCK2 SUB1 SEC63 ESCO2 SF3B3 TRA2B CCDC137 DNAAF10 RAB6A DPH3
WDR45 LMAN2 H4C3 TMEM129 AARS1 CCDC25 GPKOW TTLL5 ANAPC13 DDIT4 NSL1 MCOLN1 CCDC127 WEE1 MCM3 GPR3 POLD1 KATNA1 FAM24B RBM10 TMEM62 TMEM179B RPS7 RPN2 VAMP1
MRPS25 UBAP2 TMEM52 AQR MIR1539 CAGE1 PPM1B TFDP1 ENY2 SLC35B3 SNRPA INAFM1 FOXN4 PRPF19 ABHD5 EDEM1 SLC25A17 ANAPC11 TLN1 RPL10A ZNF148 CDCA7L EID3 RTKN2 NRDC
TMEM160 CLPX WDTC1 DDX55 LINC00426 CTDSPL2 AKAP10 YTHDC2 MRPL12 ATP23 TSTD1 LYRM2 CHD1L KIF22 INCENP IQGAP3 MNX1 POU2AF1 MOB3A RAB11FIP1 NUP54 FAM161A PIGK SLC25A12 N4BP2
MRM3 EIF2B2 SKA1 FAM86FP JAK3 GIGYF2 DDX39A AKAP9 NSUN3 RND1 JUND TAF9B RBM8A DCBLD2 SDHAF2 MTRF1 LIPT1 ITGB1BP1 RCN2 SART3 CCT6A ZNF501 COP1 CTNS HEMK1
PRR14L MYL12A NUP93 ARHGAP19 IPPK PUS1 AAAS LIG4 REV3L PRIM2 NUP214 XPO5 BLOC1S3 ARL6IP1 LRRC32 CDC7 CDC42BPG PRADC1 RBSN SKP2 POLR2M PLRG1 EFCAB6 GOLGB1 TBC1D9B
EXOG CC2D1A TJAP1 IFT20 KDM5A TCERG1 PGD AURKB PCGF6 SPATA2L ERO1A ISOC1 HNRNPUL2-BSCL2 LSG1 PPP1R12A GEMIN5 EXO5 ERICH6 EIF6 ZNF85 BIRC3 ATP5F1D ZNF669 CRACR2A SSRP1
EXOC5 ERGIC2 PTPDC1 AP1S2 TOPBP1 KIF5B POLE4 LETM2 COPS2 CSPP1 MILIP ALG8 XRCC5 REPS1 FAM86C1P NFX1 DTWD1 MADD MAML2 SPACA5 ZNF33A KLLN HIF1A HERC5 PCNA
DNAJA2 NR4A2 SAFB CDCA8 CEP295 ASCC3 DAP FBXO42 CHAF1A NPM1 VBP1 HJURP CLIC4 PAAF1 SYNRG RFC1 TADA1 PIGX LAMTOR2 MVD FOXRED2 SEC11A L2HGDH PDIA3 MELK
CYP4V2 PIF1 ZNF695 INTS9 NHLRC2 FARP2 IFRD2 UTP6 MED9 CXCR4 MRPL39 NOA1 CETN3 LRRC14 CASP4 NDOR1 PNKP JPT1 ABCB7 TOR1AIP2 MRPL17 IRF1 ALG5 SDHB DPH1
SLC30A5 ZNF594 SLC38A12 SCLT1 NFKBIB KBTBD7 KDELR2 CFAP184 SPDYA IER5 CDCA5 ORC6 GINS4 NUP43 LRWD1 ZNF92 DDX12P NOP14 HERPUD2 LMCD1 TIPARP HADH UBAC2-AS1 ITSN2 LIN54
ZNF566 ZCCHC4 TSLIG3B TMPO ZNF443 KAT8 TENT5C LRRC49 ARMC7 EIF2S2 TMEM68 CPSF7 SFT2D2 PLAA DPH6 RPIA STK4 PATL1 GPATCH8 NSUN5 MIIP ZNF431 CLTA TYW1B SLC7A6OS
SHCBP1 FANCB PLEKHA1 ANP32A GUK1 ZNF761 CFAP43 RBM14 GOLGA1 DCTN5 PIGG DHRS7 SNRPD2 STK17B LITATS1 H3C2 PLPP5 IGHMBP2 ERH PIK3C3 SRP14 PBK ING3 NEK9 LDAF1
CAMK2D ZNF230 EXOSC3 MECR ZNF326 N4BP3 CD99P1 DEPDC5 TMEM165 CDT1 ABHD4 TPD52 GLOD4 SGTA CYTIP ODF2 PPP1R3D SLC25A39 P4HA1 FANCL FBXO43 VRK1 RSRC1 FAM133B RPS20
CKAP5 IK MINDY2 GLA SLC35A4 CSRNP1 ZNF107 NEK2 MT2A POLI GGCT C2CD5 LEMD3 NDUFA2 RASGRP1 NDUFA3 CENPW BCKDK RPS3 ZMYM1 ELMOD2 HCFC1 ZNF93 ELAC2 NKIRAS2
ZNF253 ZNF346 GXYLT1 RETSAT STYX PTDSS2 TAF1A MANF CHKA SNRPB EXD3 PNPO GM2A MARCHF5 ZNF670-ZNF695 STEAP1 RPSA ADGRF3 GAPVD1 ATF7IP TIMM8A INTS12 MRPS11 AGGF1 EPHB1
VAC14 PDCD11 TRAPPC12 IRF8 AIMP2 GTF2H1 CCDC34 CHMP3 CCT5 TMEM167B CEP290 DDOST RHBDD2 DCDC1 CNDP2 ICE2 TDP1 NUDC SYNCRIP SLC25A3 COX17 CLASRP TECPR2 ZDHHC5 BYSL
BCS1L HAUS3 APRT CKLF RBM26-AS1 EAF2 SEPTIN7 ID1 RPS15 STAG3L4 SPATA24 SARS1 EPB41L2 SKA3 PSMB3 CCDC47 ZNF225 SAFB2 LARS2 MBTPS1 SND1 RPS8 FEM1B ZNF675 RPGRIP1L
PPM1K RAD51D CBX7 ANKFY1 E2F1 DGCR6 DCUN1D4 NSMCE2 RRS1 RANBP3 DNAJC8 CDK1 MND1 TBC1D15 SDF2L1 ZBTB25 ERP44 ATF2 EXOSC6 MRPS26 PIGC ZNF749 NMNAT1 GINS2 PPOX
RPS19BP1 CBX1 SPC25 DNAL1 CHCHD1 MRPL21 TSC22D4 PRMT7 MYEF2 DBF4B RNF115 TROAP ERO1B ADO TUBGCP5 KLHL12 TRMT5 SPECC1L CASP2 SLC31A1 TNFAIP1 ICA1L ZNF57 STAM2 MAD2L1BP
BPNT1 GSTCD SMYD4 MSH6 NUDT6 METTL3 NDUFB10 NCAPG2 TRAPPC4 CENPE TMEM107 DDX49 TK1 TMEM53 NCOR1 KBTBD8 RPL23A COPS7A ZNF622 UPF1 HMGB1 SQLE H2AC7 NUDT1 CNBP
RRP1B NEMP1 CRKL CEP72 MAD2L1 VKORC1 NOL6 NDUFA10 UBE2G2 XRRA1 GEMIN4 SRFBP1 XPO4 XTBD1 SUPT16H TBC1D31 CREBZF DRC9 RBM28 EARS2 WDR76 ZNF724 SMC5 ERBB2 ARHGAP19-SLIT1
RNFT2 COPS3 ATL2 ARPC5L SSBP2 RPUSD2 TCTN3 RAD51 SP2 HAUS4 PRIMPOL LRRCC1 CCNA2 TTI1 DPP7 SAMHD1 MACROD1 MCCC2 ZNF90 CCT2 TAF2 RECQL4 MCM6 LXN MTBP
RTN4 ATG7 PSEN1 TRIP4 ZSWIM3 NARS2 PPM1G ZNF653 MRPS18C ERCC6L ULK4 MIR3610 KANSL2 DHX40 FANCA FDPS LIN52 SUMO3 SLC25A19 FARSB UNC45A CEP162 ESYT2 RARS2 WDR54
MTF2 KIF2C ZNF460 SELENOO ZNF410 MIB2 SNX3 USP14 HINT3 PSMG3-AS1 JADE1 RNF168 MRTFA CR1L UQCRC1 ZMAT2 VPS36 XRCC2 TMEM175 DHX34 CSTF1 RPS16 SRRT SNRNP27 SPTY2D1
DMTF1 AP1M1 CIT TTC4 ZWILCH FGFR1OP2 KLF5 ABCA7 ERP29 HP1BP3 DEK GFOD2 STX16 PEX3 CLN5 CHCHD3 NDUFV1 SYCE2 DYNC2I2 LIMK2 BORCS5 ASXL1 EIF4A1 EID2 BOLA1
SRRM1 FKBP7 SMC2 FGF14-IT1 NBEAL2 ZNF816 PSMD4 DNTTIP2 DMC1 WBP4 PA2G4 TMEM17 ECHDC2 ADSS2 LSM6 EXOSC2 HOTAIRM1 RPP14 SRF HILPDA CFAP36 MPHOSPH8 TONSL ACCS NUP50
ZNF503 ADIPOR2 YTHDC1 MRPS22 NELFA PPP2R5E UBALD1 ALDH4A1 STRIP2 ZNF823 H2AZ1 TP53TG1 NSUN6 RBBP9 ZNF564 UTP11 RHEBL1 ACTN4 ACP1 TRAPPC2L CENPK HNRNPH1 DSN1 REC8 SFXN1
ZNF256 EXO1 SLC25A10 PSPH WDR90 RANGAP1 HIBADH LARS1 CALM1 NHLRC3 SAC3D1 LRRC28 ALG10B CPSF2 EIF4B RRM1 SUCLA2 DPM1 HAUS5 SEC13 RHOT2 COQ8A KDM1A NMD3 COQ8B
KIAA1586 TADA3 AMDHD2 MBD2 NIPA2 ZNF738 TOP2A NDUFB3 POLR1E CCDC117 MIR3917 MRM2 VPS13B RMND5B NOL7 BLOC1S5-TXNDC5 USP39 ZNF136 TMEM39B TTC32 FBXO24 ZNF814 IFT38 CDCA2 MRPL13
NDST2 HMBS EIF2B4 ARL2BP ECE2 RPS10-NUDT3 CCT8 FAM167A GTF2E1 BUD23 ZNF799 METTL8 TINF2 LRRC58 LINC01816 KLF10 MFN2 G6PC3 KYAT1 LRRC59 STX18-AS1 PIGN SACK1D CDC26 POLR2B
MSL2 FOSL1 CD74 GALE CKAP2L ROCK1P1 TFDP2 PSMA3 RGS9 DNAJC11 FOXRED1 KRCC1 CDKAL1 IDI1 ZNF33B MBLAC2 ORC2 KAT5 CFAP263 ZFP14 NDUFAF1 RAB5C KIF18A FANCC SNHG11
PDSS1 MRPS31 MOAP1 HSPA2 NME1-NME2 B3GAT3 CYC1 ZNF138 CKS2 NUDT21 NOM1 PSMG3 AFG2A USP51 ZNF777 PIBF1 RAB23 H2AC16 MCMBP ATP6V1F FBXO33 H3C4 LAS1L ATP5MC1 BUB1B
SNAPIN AHCYL1 TIMM10 REEP4 ZNF785 CENPF LZTR1 HPS3 HSF2BP BLM SIRT6 MIR3655 MCM8 CYB5R5 ZNF100 PACRGL TRIP13 PXMP4 SREK1IP1 OXA1L ZNF646 VPS50 SOX4 CCDC142 RPL36AL
NEURL3 PCMT1 RNPC3 AP4B1 RRP7A SNRPE PLEKHF2 ZNF655 CDC20 WDR82 ATPAF1 PSMA3-AS1 KIF15 CDKN2AIP PALB2 GAK SDHAF1 ALG12 NTHL1 MCM5 TMEM101 RPL9 DCAF17 CCDC163 ZFPL1
SMAD5 KIF20B G2E3 MKRN2 FKBP2 TMEM126B STMN1 SNRNP25 TSC1 GINS1 GEMIN8P4 DMAC2L PRCC TPI1P2 MORN1 SEC22A HPD PSMD10 USP2 OPA1 NCEH1 LARP7 RDM1 CDKN3 SUN1
PLK4 RACGAP1 ATAD5 UGGT1 H2AJ OS9 CACYBP DZANK1 PLA2G15 COX8A RNASEH2A ZNF644 PAF1 HAUS8 LTN1 SUMO1 LUC7L POLD3 WDPCP U2SURP EEF1E1 ASB2 EXOSC10 CCT6A2P PCLAF
SPAG5 ATG2A SELENOK ABHD2 CABIN1 KDM3A TAF1B ERMN ZNF184 LRRC20 ABHD12 TPMT RBMX LLPH IQCB1 SLC25A5-AS1 ZC3H18 ZNF282 NUSAP1 TNPO3 SLC12A4 IFT22 LOH12CR2 ARV1 SUN2
CTH H3C8 SHQ1 ZNF430 PEF1 MZT1 THAP2 SSX2IP ZNF569 SLFN11 BRD9 RGL2 ESPL1 NCAPG WASHC3 DNAJB9 C1QBP NEDD1 TUT1 MMS22L SEC22B MRPL27 EEF1B2 COPS5 ATXN2
PPP1R12B VPS18 HASPIN BUB3 UBL7 GAS2L3 MED27 YME1L1 CDK5RAP1 HELLS PSMD13 ZKSCAN8 IMPDH2 GPSM2 ARPC1B G3BP2 H4C9 JPT2 POLD2 OAS3 NDUFS8 FHIP1B CEP78 ANKRD46 ZCCHC8
MCM2 MIMS1 RNF216 THOC2 ZC3H14 CDADC1 FAM86HP HAX1 TULP3 FAHD2A MRPL32 ZDHHC4 FARS2 NEIL3 FANCD2 RSRC2 KLHL8 PUS7L HCG18 ZNF419 METTL2B CCDC6 CLPB EPS8 EMC9
SMTN DNAJC7 ZNF563 EIF4E2 DTYMK ZNF441 ACAD8 DDX46 NUP58 RPL24 PPAN-P2RY11 R3HDM1 ZNF181 NUBP2 DGCR2 ATG4A RNF10 PARS2 TTK NCAPD2 SRSF11 PMEL RPS19 TPRKB MRM1
CRCP PNKD ALDH1B1 UPRT POLA1 NET1 ZNF670 SRSF9 C1GALT1C1 FN3KRP RPL22L1 CSNK1G3 SASS6 TTF1 ADAT2 RBM4 FLAD1 RAD54L CMPK2 ABHD11 MDP1 NUDT5 H1-10 POM121 FBF1
KCTD7 DHX35 TAX1BP3 ZNF143 RFESD SNAP29 NDC80 THAP1 RNF121 HMMR KIF4A DDA1 MAN1B1 CDC6 FAM111A TSN SLC66A1 ANKRD13C H3C3 TMEM14A CYB561A3 ALDOA MTIF2 NPHP4 PKN3
WDR6 NCAPH2 DCTN2 PRUNE1 APOBEC3B SPAG8 COX5A BLOC1S2 SEC23A CIAO2A CHEK2 UBA2 EME1 TFAP4 MSH2 CENPC NUFIP1 RNF216P1 GPR19 DUSP2 HAUS6 ZC3HAV1L RBM45 EEF1AKMT1 ZNF335
CDK5RAP3 MIR4754 PLXNB2 POLR3C ESAM ZNF425 ALKBH5 NOTCH2NLA SAAL1 NDUFA11 NOP56 KIF23 GTF3A RRP7BP IFI27L1 ZNF862 MNS1 TMCO6 SLCO4A1 ZNF726 CHTF18 NUP133 CD300A AGA ZNF682
KDM3B RPL11 MAP2K5 CTSC CS HSPE1 DYNLT2 SLTM CPEB3 LAMP1 BRCA1 PPP2R3C LRRC8C-DT THSD1P1 GNB1L MTFR1 DHDDS FDX2 XRCC1 SRSF10 CYB5B SLC7A11 NLE1 CHMP1A GLB1L
NDUFS3 TECR TSC22D2 CENPQ KPNA2 TACC3 ACSL3 TSEN15 ZC3HAV1 GUCY1B1 TNFRSF1B CCDC90B SNRNP40 E2F7 FITM2 INVS JMJD1C ZNF227 RFT1 CYB561D1 CIAO3 SPAG16 METTL2A UBE2C EEF1AKMT2
MYBL1 HSPA14 VTI1B ALCAM ATG13 IDH2 H2AC13 LYRM7 JPX ARPC5 ZNF267 SGO1 PSMA5 SINHCAF IFT80 PCNT RPN1 REV1 PDE12 ATM MRPL37 NXT1 MYBL2 TBC1D5 RSPH14
GNPTG UBE2L3 HNRNPLL CNOT7 RNF4 AATF MIR4479 FAIM HCFC1R1 HARBI1 RECQL PRKCSH QARS PRDX2 BLCAP COX10 FUT4 PRPF4 STAM SEPTIN7P9 NAT10 MRPL44 KHK GORAB AP4E1
MLLT3 ORC3 ZNF331 WDR53 NVL GLO1 SCLY CLEC16A ZNF816-ZNF321P EFL1 JMJD4 SLF1 LBH HAUS2 PKMYT1 UBE2V2 NDUFB11 KRR1 NMT1 SIRT1 TMEM277P FBXO4 C2CD4A BBS2 TMEM147
MXD3 DCTN3 DEPDC1B ZEB1-AS1 MRPL34 TRIM4 HNRNPUL2 ALKBH4 IPO9 RMDN1 FRG1 WDHD1 UBXN2B KBTBD4 SLC50A1 MED13L CSE1L DLD PHB2 GBA1 SMG7-AS1 PATL2 DSCC1 GTF2A1 BLOC1S5
FAF1 ETAA1 NABP2 ERCC5 EXOC4 ZNF548 C1D DNM1L EXOSC9 RPS10 IPO8 TBCC RTTN POLH TMEM135 ADAT1 MED18 DNAJC30 GOLPH3 TRIM44 GMPPA PIK3R6 PDXDC1 TRNAU1AP MAPK6
ADHFE1 PAFAH1B3 NCBP1 UBL5 PKM PPP1R8 CCDC28B CDK2 SPNS1 GNAS-AS1 RINT1 TIPIN SRBD1 FIP1L1 ATL3 PSMC3IP CWF19L2 RAD21 SARNP GANAB NUP62 KLHL17 BABAM1 ZBTB24 RPL5
SNX19 TRMT10C PHTF2 DLGAP5 B9D1 RPP40 PMS2 TXLNA ZNF76 GPALPP1 TLNRD1 CAB39L UBE2D3 ETFB COX20 SPOP XRN1 MIS18A DRAM2 SNX5 RAB28 SF3A3 PYCR2 TRAIP RCE1
SPCS2 VMA21 RAB1A WDR75 FADD CHTF8 NAA25 UCK1 PPIH SLC75A1 ARRB2 METTL4 RAPGEF6 MRPL50 RRP8 CEP83 INKA2 SNRPG CYP51A1 KLHL27 POP7 VPS41 IRAK4 ZNF714 SDHA
PRMT3 BLVRB LNPK TERT RUNX3 YKT6 EP400 SLC71A1 PGAP2 SNX18 CTBS NME1 ZNF826P TRAP1 TSLIG3C DHX8 ELP4 APBA3 NEAT1 ELOC ZNF44 RUNDC3B SAT1 IFT81 TPK1
SMARCAL1 FANCG ATIC SCARNA2 ASPM SPG11 DTWD2 FSCN1 TMEM97 ABCD3 IPO4 MTHFD1 KNL1 KIAA1191 AVL9 ACTR8 CCNF DRAP1 KIF14 MAD1L1 SOCS4 KIFAP3 PKD2L2 SNHG12 LITAF
OBI1 ACYP1 KRI1 ZNF132 EIF2D FNBP4 TSPAN31 ELAC1 KDM4D PYGO2 DDX47 TNKS2 CKLF-CMTM1 ANAPC1 SFXN2 CCDC15 FCHO1 TPST1 SKA2 B4GALT7 GOLGA7 NUP98 ATR NUCLEOLIN NFKBIA
UBE2D2 CPSF1 PSMC3 STK16 RB1 KIF24 PLPBP CIPC IARS1 PRELID3A DLGAP1-AS1 UQCRQ CTNNB1 SRPRA PGAP3 ZNF649 NUCKS1 MAP3K5 PPP1R15B RPA1 UCHL5 MRPL58 NOP2 CHD9 LRRC57
UHRF2 GABPB2 TMEM79 ABHD13 INTS13 THAP9 OFD1 NOLC1 UBE2B H2AC25 CEP97 RAD51AP1 CNP USPL1 BTG3 ABCB6 SNHG15 PABIR3 ATP5MC3 CCNYL1 CHAF1B NRGN FAM76B ARHGAP11A DUSP5
DHX15 TMEM35B MAGOH AKR7A2 MRPL46 ICMT TMEM222 SAXO6 THOP1 RPLP0 CHAC2 URB2 PPP5C NAA80 CCP110 USP15 PDS5B NUFIP2 VPS28 IRF3 HSPB1 ZFP3 LSM11 ADPRS NEDD4
GART MTCH1 TCEA1 PRIM1 RANBP6 CSRNP2 THAP5 LIAS NAA16 SLC68A1 WASHC5 ZNF302 GLT8D1 IMP3 RPAP3 CIB2 MMAB NDUFA6 USP30 PSMD9 MAPK14 ANKRD13C-DT PML EFNA4 PSMA6
PCNP LSM4 PSMA4 LUZP1 NCK1 ZFAND1 MPZL1 POFUT1 VPS37A ABI1 TCEANC2 E2F2 FANCE PLK1 PHAX EMG1 ATG16L2 RAD51C ALKBH8 YIPF2 ARB2A NIBAN1 MESD WDR31 NANP
RPS29 UPF2 ZNF519 PTPMT1 RSBN1 TALDO1 ZNF709 ALG10 COMMD4 CIP2A DNAJC24 DIAPH3 SAP30BP CYB5A HSD17B7P2 SNRNP48 CCNT2 URM1 DCP1A SLC25A40 KIAA0825 QTRT2 PRXL2B PPP1R2 SLC38A9
NCOA5 LARP4 ATP6V0D1 EIF2B3 CCDC146 STX16-NPEPL1 SLC25A11 ANLN VPS13A SRSF7 CRBN CBX5 ZNF530 CCDC148 GPR108 NPRL2 OMA1 COX16 SHMT1 MUL1 ACOT7 FIGNL1 CEP152 SLC16A1 ZSWIM1
MARCHF3 CELF1 MSH3 DERL1 STAT2 PRDM10-DT MRPL51 NUP210 MAP3K8 UBAC1 SGSM3 PPIB IFNAR1 LSM1 SSR3 CAMLG MEI1 ZNF776 WSB1 PCNA-AS1 TOP3A ZNF438 ZC3H12A SPC24 AGO1
FAM110A QTRT1 NDC1 ABCA5 FKBPL CAND1 CYCS DEPDC1 SLC25A33 ZBED11 AP1G1 AP5M1 CADPS2 OIP5 OSCP1 LAPTM4A CDK4 TMEM203 IER3IP1 OCIAD1 CLP1 AIP UBLCP1 AURKA FOS
CALM2 ETFDH ERI2 KIF18B PPP1CC SCAND2P JMJD8 GLE1 STIL DNAJC10 POLR2H DRG1 ELMOD3 RWDD1 HSPBAP1 CASP9 THAP8 TMEM116 MBD1 RELT TMEM208 PPCDC CCNB2 DYNLT2B FASTK
MPHOSPH10 MAML1 GTSE1 ZNF624 PRKAB1 PSMD7 POC1A LMBRD2 RBM14-RBM4 CEP55 MIR639 RAD9A SIRT2 PRC1 SLC38A6 HINT2 MARCHF8 WRAP73 AUP1 TRIM68 GTF2A2 TOMM5 PPAN SNHG5 CSRP2
TRPC4AP KHDC4 ZNF273 LYSMD1 FTO UMPS ZNF337 HNRNPR SLC3A2 RNF2 XPNPEP1 RFC3 LATS1 CEP68 NOP58 CMC1 MIPEP RFC5 TSPAN4 GSS ENDOV LMNA SNX17 SCAMP1 CREB3
VAPB FAM66B CCM2 FNIP1 NFKBIE EIF4G2 GPAT4 SCNM1 SAR1B NAF1 CCDC57 PHRF1 FZD3 RASGEF1B TGS1 CEP19 RPL39L SNRNP200 MAP3K20 ACAD9 TEX10 ZDHHC17 RSAD1 NUF2 HYAL3
MBTPS2 STX18 SNRPD3 PARP4 FAM199X RRAGA UTP4 H1-10-AS1 PXK ZNF451 EFCAB11 TMEM18 SLC33A2 TTC33 CCDC51 PFDN4 RPS5 DHCR24

Experiment (factor, cell type, genome): E2F4 GM12878 HG19
